Organism: Rattus norvegicus
Source: SMPDB, Enrichment Map gene sets
Note: members projected from human orthologs

Genes (27):
- Cacnb1 (calcium voltage-gated channel auxiliary subunit beta 1)
- Scn1b (sodium voltage-gated channel beta subunit 1)
- Scn10a (sodium voltage-gated channel alpha subunit 10)
- Chrna4 (cholinergic receptor nicotinic alpha 4 subunit)
- Oprm1 (opioid receptor, mu 1)
- Slc6a3 (solute carrier family 6 member 3)
- Cacna2d2 (calcium voltage-gated channel auxiliary subunit alpha2delta 2)
- Atp1b3 (ATPase Na+/K+ transporting subunit beta 3)
- Atp1a4 (ATPase Na+/K+ transporting subunit alpha 4)
- Adra1a (adrenoceptor alpha 1A)
- Atp1a2 (ATPase Na+/K+ transporting subunit alpha 2)
- Pcsk2 (proprotein convertase subtilisin/kexin type 2)
- Cacna1a (calcium voltage-gated channel subunit alpha1 A)
- Drd1 (dopamine receptor D1)
- Slc6a4 (solute carrier family 6 member 4)
- Grin1 (glutamate ionotropic receptor NMDA type subunit 1)
- Atp1b2 (ATPase Na+/K+ transporting subunit beta 2)
- Kcnd2 (potassium voltage-gated channel subfamily D member 2)
- Pomc (proopiomelanocortin)
- Slc6a2 (solute carrier family 6 member 2)
- Fxyd2 (FXYD domain-containing ion transport regulator 2)
- Atp1a1 (ATPase Na+/K+ transporting subunit alpha 1)
- Htr1a (5-hydroxytryptamine receptor 1A)
- Chrnb2 (cholinergic receptor nicotinic beta 2 subunit)
- Atp1b1 (ATPase Na+/K+ transporting subunit beta 1)
- Grin2a (glutamate ionotropic receptor NMDA type subunit 2A)
- Atp1a3 (ATPase Na+/K+ transporting subunit alpha 3)

Pathway: Dibucaine Action Pathway
Identifier: SMP0000396
